Organism: Homo sapiens
Source: GenCC gene-disease validity submissions

Genes (1):
- GOT2 (glutamic-oxaloacetic transaminase 2): limited (autosomal recessive, Ambry Genetics); strong (autosomal recessive, Labcorp Genetics (formerly Invitae)) PMID:28720665 PMID:31422819; strong (autosomal recessive, G2P) PMID:31422819; strong (autosomal recessive, PanelApp Australia) PMID:31422819

Disease: developmental and epileptic encephalopathy, 82
Identifier: MONDO:0032880
